CXCL13
Homo sapiens, Harmonizome dataset DGIdb Drug Targets 2026

chemokine (C-X-C motif) ligand 13. B lymphocyte chemoattractant, independently cloned and named Angie, is an antimicrobial peptide and CXC chemokine strongly expressed in the follicles of the spleen, lymph nodes, and Peyer's patches. It preferentially promotes the migration of B lymphocytes (compared to T cells and macrophages), apparently by stimulating calcium influx into, and chemotaxis of, cells expressing Burkitt's lymphoma receptor 1 (BLR-1). It may therefore function in the homing of B lymphocytes to follicles. [provided by RefSeq, Oct 2014] (NCBI Entrez Gene Database, 10563)

Link: https://dgidb.org/results?searchType=drug&searchTerms=CXCL13
Set type: drug
Association: protein-drug associations by data aggregation and curation
Measurement: association by data aggregation

Genes (1):
CXCR5
